Organism: Homo sapiens
Source: Human Phenotype Ontology gene annotations

Genes with this phenotype in their diseases (51):
- SCN5A (sodium voltage-gated channel alpha subunit 5): Hereditary atrial fibrillation (ORPHA:334, occasional); Isolated atrial standstill (ORPHA:1344, occasional)
- TLL1 (tolloid like 1): Atrial septal defect, ostium primum type (ORPHA:99106, occasional)
- MYPN (myopalladin): Familial isolated restrictive cardiomyopathy (ORPHA:75249, very rare)
- KIF20A (kinesin family member 20A): Familial isolated restrictive cardiomyopathy (ORPHA:75249, very rare)
- SCN3B (sodium voltage-gated channel beta subunit 3): Hereditary atrial fibrillation (ORPHA:334, occasional)
- TTR (transthyretin): ATTRV122I amyloidosis (ORPHA:85451, occasional)
- TTN (titin): Hereditary atrial fibrillation (ORPHA:334, occasional)
- MMACHC (metabolism of cobalamin associated C): Methylmalonic acidemia with homocystinuria, type cblC (ORPHA:79282, occasional); methylmalonic aciduria and homocystinuria type cblC (OMIM:277400)
- SCN2B (sodium voltage-gated channel beta subunit 2): Hereditary atrial fibrillation (ORPHA:334, occasional)
- GATA6 (GATA binding protein 6): Hereditary atrial fibrillation (ORPHA:334, occasional)
- NKX2-5 (NK2 homeobox 5): Hereditary atrial fibrillation (ORPHA:334, occasional)
- PRKAR1A (protein kinase cAMP-dependent type I regulatory subunit alpha): Familial atrial myxoma (ORPHA:615, occasional); Carney complex (ORPHA:1359, occasional)
- FLNC (filamin C): Familial isolated restrictive cardiomyopathy (ORPHA:75249, very rare)
- SLC4A1 (solute carrier family 4 member 1 (Diego blood group)): Dehydrated hereditary stomatocytosis (ORPHA:3202, occasional)
- MTHFR (methylenetetrahydrofolate reductase): thrombophilia due to thrombin defect (OMIM:188050)
- GATA5 (GATA binding protein 5): Hereditary atrial fibrillation (ORPHA:334, occasional)
- KCNA5 (potassium voltage-gated channel subfamily A member 5): Hereditary atrial fibrillation (ORPHA:334, occasional)
- GATA4 (GATA binding protein 4): Hereditary atrial fibrillation (ORPHA:334, occasional)
- MTRR (5-methyltetrahydrofolate-homocysteine methyltransferase reductase): Methylcobalamin deficiency type cblE (ORPHA:2169, occasional)
- PDE11A (phosphodiesterase 11A): Carney complex (ORPHA:1359, occasional)
- UBA1 (ubiquitin like modifier activating enzyme 1): VEXAS syndrome (OMIM:301054, 11/25)
- KCNE2 (potassium voltage-gated channel subfamily E regulatory subunit 2): Hereditary atrial fibrillation (ORPHA:334, occasional)
- PITX2 (paired like homeodomain 2): Hereditary atrial fibrillation (ORPHA:334, occasional)
- NUP155 (nucleoporin 155): Hereditary atrial fibrillation (ORPHA:334, occasional)
- ABCC9 (ATP binding cassette subfamily C member 9): Hereditary atrial fibrillation (ORPHA:334, occasional)
- MT-CYB (mitochondrially encoded cytochrome b): Histiocytoid cardiomyopathy (ORPHA:137675, very rare)
- JAK2 (Janus kinase 2): polycythemia vera (OMIM:263300)
- NKX2-6 (NK2 homeobox 6): Hereditary atrial fibrillation (ORPHA:334, occasional)
- PIGA (phosphatidylinositol glycan anchor biosynthesis class A): Paroxysmal nocturnal hemoglobinuria (ORPHA:447, frequent)
- KCNJ2 (potassium inwardly rectifying channel subfamily J member 2): Hereditary atrial fibrillation (ORPHA:334, occasional)
- MYL4 (myosin light chain 4): Hereditary atrial fibrillation (ORPHA:334, occasional)
- CITED2 (Cbp/p300 interacting transactivator with ED-rich tail 2): Atrial septal defect, sinus venosus type (ORPHA:99105, very rare)
- SCN1B (sodium voltage-gated channel beta subunit 1): Hereditary atrial fibrillation (ORPHA:334, occasional)
- TNNI3 (troponin I3, cardiac type): Familial isolated restrictive cardiomyopathy (ORPHA:75249, very rare)
- GJA5 (gap junction protein alpha 5): Hereditary atrial fibrillation (ORPHA:334, occasional)
- KCNJ3 (potassium inwardly rectifying channel subfamily J member 3): Hereditary atrial fibrillation (ORPHA:334, occasional)
- NPPA (natriuretic peptide A): Hereditary atrial fibrillation (ORPHA:334, occasional); Isolated atrial standstill (ORPHA:1344, occasional)
- KCNN4 (potassium calcium-activated channel subfamily N member 4): Dehydrated hereditary stomatocytosis (ORPHA:3202, occasional)
- F13A1 (coagulation factor XIII A chain): thrombophilia due to thrombin defect (OMIM:188050)
- TNNT2 (troponin T2, cardiac type): Familial isolated restrictive cardiomyopathy (ORPHA:75249, very rare)
- HABP2 (hyaluronan binding protein 2): thrombophilia due to thrombin defect (OMIM:188050)
- F2 (coagulation factor II, thrombin): thrombophilia due to thrombin defect (OMIM:188050)
- SCN4B (sodium voltage-gated channel beta subunit 4): Hereditary atrial fibrillation (ORPHA:334, occasional)
- F12 (coagulation factor XII): Congenital factor XII deficiency (ORPHA:330, occasional)
- KCNE1 (potassium voltage-gated channel subfamily E regulatory subunit 1): Hereditary atrial fibrillation (ORPHA:334, occasional)
- KCNJ5 (potassium inwardly rectifying channel subfamily J member 5): Hereditary atrial fibrillation (ORPHA:334, occasional)
- PIEZO1 (piezo type mechanosensitive ion channel component 1 (Er blood group)): Dehydrated hereditary stomatocytosis (ORPHA:3202, occasional)
- KCNQ1 (potassium voltage-gated channel subfamily Q member 1): Hereditary atrial fibrillation (ORPHA:334, occasional)
- PRDX1 (peroxiredoxin 1): methylmalonic aciduria and homocystinuria type cblC (OMIM:277400)
- CBS (cystathionine beta-synthase): classic homocystinuria (OMIM:236200)
- EPOR (erythropoietin receptor): Primary familial and congenital erythrocytosis (ORPHA:90042, occasional)

Genes in whose patients this phenotype was looked for and not seen (1):
- KCNK3 (potassium two pore domain channel subfamily K member 3): pulmonary hypertension, primary, 4 (OMIM:615344, 0/9)

Further genes annotated to more specific terms (51):
TXNRD2, NEXN, TCAP, TMPO, CRYAB, TPM1, PSEN2, VCL, DSG2, LDB3, MYH6, SERPINC1, RPL3L, MYBPC3, GATAD1, FHL2, MYH7, CAP2, PPCS, DOLK, SGCD, LMNA, BAG5, VEZF1, DSP,
PRDM16, HRG, JPH2, FKTN, NRAP, DES, GET3, HAND2, PSEN1, ACTN2, LAMA4, RBM20, ADA2, TAF1A, LMOD2, ANKRD1, MAN2B2, BAG3, RAF1, TNNC1, TAFAZZIN, PLN, SDHA, CSRP3, ACTC1,
DMD

Phenotype: Thromboembolism
The formation of a blood clot inside a blood vessel that subsequently travels through the blood stream from the site where it formed to another location in the body, generally leading to vascular occlusion at the distant site.
Identifier: HP:0001907
Synonyms: Blood clot in blood vessel; Thromboembolic disease; Thromboembolic events
Parent terms: is a Abnormal thrombosis
Child terms with annotated genes: Thromboembolic stroke (78); Recurrent thromboembolism (2); Pulmonary thromboembolism (1)
